# pilus

Organism: Pseudomonas aeruginosa PAO1
Source: Gene Ontology annotations
Aspect: cellular component
Evidence codes: EXP inferred from experiment; IBA biological aspect of ancestor; IDA direct assay; IEA electronic annotation; ISS sequence or structural similarity

A proteinaceous hair-like appendage on the surface of bacteria ranging from 2-8 nm in diameter.

Genes annotated directly (5):
- PA1952 (hypothetical protein): located in, EXP PMID:23504942; IEA
- PA1954 (hypothetical protein): located in, EXP PMID:23504942; IEA
- PA1955 (hypothetical protein): located in, EXP PMID:23504942; IEA
- pilA (type 4 fimbrial protein PilA): located in, IDA PMID:2985436; EXP PMID:39666767; IEA
- pilY1 (type 4 fimbrial biogenesis protein PilY1): located in, ISS; IEA

Genes annotated directly: is active in, IBA | located in, IEA (5):
- cupA1 (fimbrial subunit CupA1)
- PA5284 (hypothetical protein)
- cupC1 (fimbrial subunit CupC1)
- cupB1 (fimbrial subunit CupB1)
- cupB6 (fimbrial subunit CupB6)

Genes annotated directly: located in, IEA (4):
PA0498, PA0497, cupA4, PA4650

Further genes annotated to more specific terms (10):
- fimU (type 4 fimbrial biogenesis protein FimU)
- fimV (motility protein FimV)
- pilM (type 4 fimbrial biogenesis protein PilM)
- pilN (type 4 fimbrial biogenesis protein PilN)
- pilO (type 4 fimbrial biogenesis protein PilO)
- pilP (type 4 fimbrial biogenesis protein PilP)
- pilT (twitching motility protein PilT)
- pilV (type 4 fimbrial biogenesis protein PilV)
- pilW (type 4 fimbrial biogenesis protein PilW)
- pilX (type 4 fimbrial biogenesis protein PilX)

Identifier: GO:0009289
Synonyms: fimbria; fimbriae; fimbrium; pili
Parent terms: is a cell projection
Child terms with annotated genes: type IV pilus (11)
